Gene set: DG(22:0/0:0/18:3n3)
Species: Homo sapiens
Database: Harmonizome dataset HMDB Metabolites of Enzymes
Link: http://www.hmdb.ca/metabolites/HMDB56105
Set type: metabolite
Association: protein-metabolite associations by manual literature curation
Measurement: association by literature curation

Genes (108):
RASGRP2, DGKE, PRKCA, KSR1, LPL, GMIP, PRKD2, PITPNM1, SLC27A1, VAV2, TRPC7, MOGAT1, ARHGEF2, DGKH, MOGAT2, RASSF1, CDIPT, PLEKHM3, AWAT2, PLPP3, TNS2, RASGRP4, DAGLA, PLCH1, DGKI,
LIPC, RAF1, PRKCI, PNLIPRP2, PLPP2, SGMS2, STAC3, PRKCZ, BRAF, PLCB4, CDS1, DGAT1, GAL3ST1, UNC13C, ARHGAP45, LIPE, PRKCD, DEF8, AGK, PLCD1, PLCZ1, PRKCB, ROCK2, VAV3, PLCE1,
PNLIP, SGMS1, DGAT2, ROCK1, PCYT1A, PNLIPRP1, CDC42BPA, DGKB, DGKG, RAPGEF2, PLCD3, PGS1, PLCB3, CEL, DAGLB, TRPC6, PLCG1, PLCB2, PRKCQ, PRKCE, CIT, PLCG2, LIPF, UNC13A, PRKCG,
CDC42BPG, ARHGAP29, DGKQ, TRPC3, PLPP1, CHPT1, CDS2, ARHGEF28, PNPLA4, PNPLA2, PRKD3, DGKA, CDC42BPB, ARAF, AKAP13, PLCD4, PNPLA3, AWAT1, PLEKHM1, MYO9B, UNC13B, DGAT2L6, PLCH2, RASGRP1, PRKCH,
LIPG, PRKD1, MOGAT3, KSR2, PLCB1, DGKK, DGKD, PNLIPRP3
